# CAMKK1

Organism: Homo sapiens
Source: Harmonizome dataset PhosphoSitePlus Substrates of Kinases
Set type: kinase
Association: substrate-kinase associations from low-throughput or high-throughput phosphoproteomics data
Measurement: association by data aggregation

calcium/calmodulin-dependent protein kinase kinase 1, alpha. The product of this gene belongs to the Serine/Threonine protein kinase family, and to the Ca(2+)/calmodulin-dependent protein kinase subfamily. This protein plays a role in the calcium/calmodulin-dependent (CaM) kinase cascade. Three transcript variants encoding two distinct isoforms have been identified for this gene. [provided by RefSeq, Jul 2008] (NCBI Entrez Gene Database, 84254)

Genes (5):
CAMK4 BRSK1 CAMK1D PRKAA1 CAMK1

Link: http://www.ncbi.nlm.nih.gov/gene/84254
